# arc

Organism: Homo sapiens
Source: Harmonizome dataset GeneRIF Biological Term Annotations
Set type: biological term
Association: gene-biological term associations from literature-supported statements describing functions of genes
Measurement: association by literature curation

activity-regulated cytoskeleton-associated protein.  (NCBI Entrez Gene Database, 23237)

Genes (40):
NRAS, HIF1A, CFH, HSF4, STIM1, MTARC2, MTARC1, ORAI3, MED15, CASP8, MAP3K14, VPS33B, BIRC2, ERCC2, ACTN1, KISS1R, ORAI1, KISS1, CASP3, VIPAS39, ACTN4, MT-CO3, BST1, CD38, CAT,
HRAS, ARC, MAPT, WRN, FMR1, UBE3A, BAX, XRCC1, BDNF, SIRT1, IL4R, KAZN, NOL3, TP53, POMC
